Organism: Aspergillus nidulans FGSC A4
Source: Gene Ontology annotations
Aspect: biological process
Evidence codes: IBA biological aspect of ancestor

Genes annotated directly (1):
- ANIA_06108: involved in, IBA

Further genes annotated to more specific terms (1):
ANIA_04384

GO term: dihydrofolate metabolic process
The chemical reactions and pathways involving dihydrofolate, the dihydroxylated derivative of folate.
Identifier: GO:0046452
Synonyms: dihydrofolate metabolism
Parent terms: is a folic acid-containing compound metabolic process; is a dicarboxylic acid metabolic process
Child terms with annotated genes: dihydrofolate biosynthetic process (1)
